Set: Human gammaherpesvirus 4 capsid protein P40 (gene: BVRF2)
Species: Homo sapiens
Database: Enrichr library Virus-Host PPI P-HIPSTer 2020
Set type: human proteins that interact, or are predicted to interact, with a virus or viral protein
Resource: http://phipster.org/

Genes (9):
- BRCA1 (BRCA1 DNA repair associated)
- RB1 (RB transcriptional corepressor 1)
- SFN (stratifin)
- YWHAB (tyrosine 3-monooxygenase/tryptophan 5-monooxygenase activation protein beta)
- YWHAE (tyrosine 3-monooxygenase/tryptophan 5-monooxygenase activation protein epsilon)
- YWHAG (tyrosine 3-monooxygenase/tryptophan 5-monooxygenase activation protein gamma)
- YWHAH (tyrosine 3-monooxygenase/tryptophan 5-monooxygenase activation protein eta)
- YWHAQ (tyrosine 3-monooxygenase/tryptophan 5-monooxygenase activation protein theta)
- YWHAZ (tyrosine 3-monooxygenase/tryptophan 5-monooxygenase activation protein zeta)
